telomere maintenance
Nakaseomyces glabratus CBS 138, Gene Ontology annotations

Any process that contributes to the maintenance of proper telomeric length and structure by affecting and monitoring the activity of telomeric proteins, the length of telomeric DNA and the replication and repair of the DNA. These processes includes those that shorten, lengthen, replicate and repair the telomeric DNA sequences.

Identifier: GO:0000723
Parent terms: is a DNA metabolic process; is a telomere organization
Child terms with annotated genes: telomere maintenance via telomere lengthening (2)
Aspect: biological process
Evidence codes: IEA electronic annotation; IMP mutant phenotype

Genes annotated directly (2):
- YKU70 (ATP-dependent DNA helicase YKU70): acts upstream of or within, IMP PMID:18836091
- YKU80 (ATP-dependent DNA helicase YKU80): acts upstream of or within, IMP PMID:18836091

Genes annotated directly: acts upstream of or within, IEA (7):
- CAGL0I05544g
- CAGL0J00517g
- CAGL0J07216g
- CAGL0K05731g
- CAGL0L04290g
- RFA1 (replication factor A subunit protein RFA1)
- TBF1 (Tbf1p)

Further genes annotated to more specific terms (2):
EST2, TLC1
